HEREDITARY SPASTIC PARAPLEGIA
Homo sapiens, Enrichr library ClinVar 2025

Set type: genes associated with a disease
Resource: https://www.ncbi.nlm.nih.gov/clinvar/

Genes (77):
TFG, CCT5, NIPA1, RTN2, ERLIN1, ERLIN2, WDR48, SON, AP5B1, NT5C2, DDHD2, POLGARF, PNPLA6, PHF6, DSTYK, AP4S1, GNAS, HSPD1, ALDH18A1, WASHC5, CPT1C, SPTBN2, LYRM4, KIF5A, FGG,
L1CAM, SPG7, AMPD2, FANCI, MARS1, GBA2, ZFYVE27, ARSI, PGAP1, MCOLN1, TRAPPC2, SPG21, CYP2U1, VPS37A, FA2H, SPAST, MAG, BCL11B, POLG2, SPART, SLC16A2, IBA57, ZFYVE26, UBAP1, SETX,
SACS, DCLRE1B, KIF1C, TECPR2, DDHD1, REEP2, B4GALNT1, REEP1, ENTPD1, TWNK, KIF1A, AP4M1, CYP7B1, MTRFR, GJC2, AP5Z1, AP4B1, SPG11, ALS2, SLC33A1, USP8, FARS2, PLP1, BSCL2, RNASEH2B,
AP4E1, ARL6IP1
